G-361
Homo sapiens, Harmonizome dataset COSMIC Cell Line Gene Mutation Profiles

Homo sapiens (human); skin; malignant melanoma cell line; established from a 31 year old caucasian male. (BRENDA Tissue and Enzyme Source Ontology, BTO_0001584)

Set type: cell line
Association: gene-cell line associations by mutation of gene in cell line
Measurement: gene mutation by data aggregation

Genes (429):
STK31, ATG16L2, NRXN2, SRCAP, IPPK, OR6C70, MEP1A, LZTS3, ENDOV, PGBD4, PCDH1, SLC61A1, ZNF277, SLC16A6, ADGRG4, PCLO, IGFBP6, FUT5, MYO18B, METTL22, CDK5R1, USP32, TACC2, PDLIM2, APLP1,
PKD1L2, USP25, WDPCP, FUT2, BDNF, PCYT1A, DSC2, DRD2, TDRD9, AP3D1, OBSCN, OTUD7B, MAPKBP1, ALPK1, OR6C68, TNIK, GALR2, ZFP42, SCN9A, SH3BP5L, CGN, STAB2, PTCHD3, DOCK4, KIF27,
ZNF99, LTBR, AHNAK2, ARHGAP17, MTNR1A, TMEM132C, CDCA2, DNAH8, FAT4, PIK3C2G, PCDH15, THADA, MUC12, FAM181B, OR51J1, XIRP1, PCDH9, PXDNL, SORL1, FGD4, PAH, ABCA4, ABCB5, RAPGEF4, ACTL8,
SACS, SCNN1D, DZIP1L, SH3YL1, KRT28, NPLOC4, PTPRT, BCL11B, PAK5, BAHCC1, LCT, NSUN5P1, PCDHA11, CD109, PRAMEF1, DST, BACE2, ZFYVE28, ABCA13, STK40, RTEL1, CERS3, SLAMF7, ZNF765, OR5C1,
TRMT2B, ITK, CYP2A7, SPEG, TESPA1, STK11, SLC25A13, MYBPC1, GANAB, ZNF638, STXBP5L, HEXIM2, MAP3K19, MORC1, APOB, LSP1, RTN2, STK36, SLC9A9, RORC, UTS2B, WDR17, DISP3, DOCK10, LPIN2,
FGF21, MCMDC2, CACNA1E, DYSF, EIF3K, MOGS, GPATCH8, ZNF253, PCDHB8, ZSCAN9, MTMR14, ATP1A4, TRPC3, HERC5, ELMOD2, WDFY3, SLC6A1, LIMK1, NUP98, SEPTIN7P9, DSP, ADAMTS14, E2F8, SLAMF9, A2M,
RBM14, KRT10-AS1, BRAF, TECTA, RFPL4B, DNAH17, ITSN1, KIAA1755, LRRTM3, SUSD1, COL15A1, COL5A1, OR4D2, CDC25A, KALRN, CD300A, JMJD1C, MYLK3, WDR38, ZNF486, MCF2L, MUC5B, GON4L, SPDEF, SPECC1,
FPGT, GCNT1, LEPR, CER1, TTN, FRMPD4, USH2A, TNFSF8, NEXMIF, ZNF493, TMEM179, HCN1, ZDBF2, ZC3H7B, OR7G1, AAAS, FBXO47, MAMDC2, KRT84, APC, CDC25B, MAP3K6, RALGPS1, ASIC5, TUBA3E,
MYOM3, PPP1R9A, FBXO24, PLCD4, POLR3B, EHD2, ADAMTSL2, GRK4, POP1, SPATS2L, RC3H1, ILDR1, HARBI1, CFHR4, TLL1, ADGB, ARHGAP29, OR14J1, IL5RA, NEBL, RPS26P3, ALK, NPHP4, RSL1D1, LOXHD1,
ADAMTSL1, CNGA2, ZNFX1, NRROS, CLDN25, MUC16, SF1, LATS2, GSAP, OR6B1, BTN3A1, MYCBP2, CPNE9, CSMD2, PREX2, LARGE2, AMER1, WDR72, DDX52, DNAJC5G, OR6V1, ABCB8, COL1A1, PAGE2B, DNAH1,
MAP2K3, THSD7A, FUT9, THSD7B, PDE2A, OR13C5, BMAL1, PLCD1, MCM6, TRPC6, ZBTB41, PKD2L2, TROAP, CPAMD8, SKOR2, ENAM, KLK1, YEATS2, SORCS3, G3BP1, EPPK1, MUC4, MEIS2, IL36A, CATSPER4,
CFAP100, OR2A14, BMPR1B, CPEB1, GLB1L2, USF2, CASR, EPHA3, PGAP1, PLCXD3, OR2L3, PITPNM3, ATP11B, ZNF208, CKAP5, TAGAP, PSD3, FRAS1, GIPR, HDAC7, ITGAM, DACT2, ADAM32, ATP8A1, FREM3,
OR2F2, ADNP, TMEM130, PCDHB5, MYLK, FAM3D, SPEN, NACA, OR11G2, SNX25, PSMD13, OR4Q3, AMPD1, TECPR2, PCDHB16, BLTP1, PRSS3, COL4A4, TPCN2, DNAH7, MSRA, SACK1B, OLFM1, BRPF3, PEX1,
MYCBPAP, MAML3, LAMA5, ALB, SH3GL2, FKBP7, DNAAF2, PDE4C, RACK1, PPM1E, CD55, LRP5, SAMD9L, TSPAN2, CNTNAP2, CR1L, LRRC40, WAC, TAF6L, ITPR3, FLG, MAST1, WEE2, DEFB129, TTC28,
NRSN2, NAA16, TNRC18, ASTN1, ZNF93, SPARCL1, OR5L2, DSG3, DNAH5, PLG, COL21A1, MRPL3, TXNDC12, RPS6KA4, MUC5AC, TFAP2D, OR4D6, DEPDC1, SLC22A2, GLDC, ABCB9, VWDE, TMEM132B, PCNX2, SPOPL,
PROK2, SERPINB2, ZNF235, CD79A, PIGX, ARHGEF1, ATXN2L, PHGDH, FCAMR, PCDHB6, AOC3, FAM221B, DAPK2, ELAPOR2, CST1, ZRANB2, USP53, CTNNA2, NAPG, BRINP3, DRD3, TLE3, PLA2R1, CRACD, PTPRM,
KCNA5, FASTKD3, SPOCK3, DNAJA1P5, DOCK3, SPHK2, CBLB, TPSD1, RMDN2, YTHDC1, OR8D1, OASL, AMIGO3, OR10X1, ENO2, SULT2B1, PLEKHG5, PTPN21, MACF1, PRKCQ, MAPK8IP3, SMOC2, GBA1LP, TMEM181, CUL5,
DUOX2, GDAP1, OR2M4, MASP1
